# developmental and epileptic encephalopathy 93

Organism: Drosophila melanogaster
Source: Alliance of Genome Resources disease annotations
Evidence codes: IEA electronic annotation

A developmental and epileptic encephalopathy characterized by delayed psychomotor development, early-onset refractory seizures, and impaired intellectual development that has material basis in heterozygous mutation in the ATP6V1A gene on chromosome 3q13.31.

Associated genes (3):
- Vha68-1 (Vacuolar H[+] ATPase 68kD subunit 1): implicated via orthology, IEA based on ATP6V1A (Hsa)
- Vha68-2 (Vacuolar H[+] ATPase 68 kDa subunit 2): implicated via orthology, IEA based on ATP6V1A (Hsa)
- Vha68-3 (Vacuolar H[+] ATPase 68kD subunit 3): implicated via orthology, IEA based on ATP6V1A (Hsa)

Identifier: DOID:0112275
Synonyms: DEE93; IECEE3; infantile or early childhood epileptic encephalopathy 3
Parent terms: is a autosomal dominant disease; is a developmental and epileptic encephalopathy
